Gene set: response to muscle activity
Species: Homo sapiens
Database: Harmonizome dataset GO Biological Process Annotations 2015
Description: Any process that results in a change in state or activity of a cell or an organism (in terms of movement, secretion, enzyme production, gene expression, etc.) as a result of a muscle activity stimulus. (Gene Ontology, GO_0014850)
Link: http://amigo.geneontology.org/amigo/term/GO:0014850
Set type: biological process

Genes (13):
FNDC5, ADSS1, TNS2, MSTN, ITGA2, PERM1, PPARGC1A, CAPN3, HIF1A, RYR2, MYOG, AGT, METRNL
